HCC1143 BREAST
Homo sapiens, Enrichr library Cancer Cell Line Encyclopedia

Set type: genes highly expressed in a cancer cell line relative to other lines
Resource: https://portals.broadinstitute.org/ccle/home

Genes (88):
LOC100507516, DLG4, IRX4, PACS2, LLPH, CYP7B1, GRIP1, SIVA1, CALML5, TCF20, LAMC3, DYRK2, CAND1, HACL2, DNAH2, LRRN2, GHRLOS, HORMAD1, WIZ, POFUT1, RAB12, OBP2A, ART3, TLR1, PWP2,
PHKG2, UBE2G2, SLC5A1, BRF1, TNF, PPFIA1, LTO1, LOC642852, DZIP1L, BRD4, AKAP8, OBP2B, FZD8, INF2, TLX3, BRME1, C5orf46, WBP2NL, SERPINA3, ALKAL2, LRAT, LOC100652912, KLHDC7B, FHIP1B, SLX9,
PCDH19, PLXDC2, ZNF621, AMDHD1, KCNA7, ESYT3, DRICH1, CLBA1, MYRFL, NUP107, GABRP, AZGP1, BMP2, SIN3B, NOTCH3, ICOSLG, KRT6B, SLC52A1, CEP170B, ENPP6, RASD2, FBLN2, CDK5RAP3, TAFA4, CFAP70,
ASXL1, MAPRE1, TYMP, CCL13, QRICH2, SMOC1, AKAP8L, CDK5RAP1, FRS2, UMODL1-AS1, RDH16, CXCL10, KLHL34
